Organism: Homo sapiens
Source: Rat Genome Database disease ontology annotations
Evidence codes: EXP inferred from experiment; IAGP association of genotype and phenotype; ISS sequence or structural similarity

Genes annotated directly (9):
- APC (APC regulator of Wnt signaling pathway): EXP from CTD PMID:27725143
- TANGO2 (transport and golgi organization 2 homolog): IAGP from ClinVar PMID:25741868
- KMT2A (lysine methyltransferase 2A): IAGP from ClinVar
- RPL11 (ribosomal protein L11): IAGP from ClinVar PMID:19061985
- UBA1 (ubiquitin like modifier activating enzyme 1): IAGP from ClinVar PMID:25741868
- KIT (KIT proto-oncogene, receptor tyrosine kinase): ISS from MouseDO
- HBB (hemoglobin subunit beta): IAGP from ClinVar
- FANCE (FA complementation group E): IAGP from ClinVar PMID:25741868
- PARN (poly(A)-specific ribonuclease): IAGP from ClinVar PMID:17576681

Further genes annotated to more specific terms (19):
- AMN (amnion associated transmembrane protein)
- CBLIF (cobalamin binding intrinsic factor)
- CUBN (cubilin)
- DHFR (dihydrofolate reductase)
- KLF1 (KLF transcription factor 1)
- LOC126860871
- MAOB (monoamine oxidase B)
- MMADHC (metabolism of cobalamin associated D)
- MTHFD1 (methylenetetrahydrofolate dehydrogenase, cyclohydrolase and formyltetrahydrofolate synthetase 1)
- MTR (5-methyltetrahydrofolate-homocysteine methyltransferase)
- MTRR (5-methyltetrahydrofolate-homocysteine methyltransferase reductase)
- PER3 (period circadian regulator 3)
- RHAG (Rh associated glycoprotein)
- RPS14 (ribosomal protein S14)
- SLC19A1 (solute carrier family 19 member 1)
- SLC19A2 (solute carrier family 19 member 2)
- TCN1 (transcobalamin 1)
- TCN2 (transcobalamin 2)
- TLN1 (talin 1)

Disease: macrocytic anemia
An anemia that is characterized by the production of abnormally large red blood cells and mean corpuscular volume (MCV) (more than 100 fL).
Identifier: DOID:2361
Synonyms: macrocytic anaemia; macrocytic anemias
Parent terms: is a anemia
Child terms with annotated genes: chromosome 5q deletion syndrome (2); overhydrated hereditary stomatocytosis (1); megaloblastic anemia (16)
